Organism: Bos taurus
Source: Gene Ontology annotations
Aspect: biological process
Evidence codes: IBA biological aspect of ancestor

Genes annotated directly (1):
- TYROBP (transmembrane immune signaling adaptor TYROBP): involved in, IBA

GO term: positive regulation of microglial cell mediated cytotoxicity
Any process that activates or increases the frequency, rate or extent of microglial cell mediated cytotoxicity.
Identifier: GO:1904151
Synonyms: up regulation of microglial cell mediated cytotoxicity; up-regulation of microglial cell mediated cytotoxicity; upregulation of microglial cell mediated cytotoxicity
Parent terms: is a positive regulation of leukocyte mediated cytotoxicity; is a positive regulation of myeloid leukocyte mediated immunity; is a regulation of microglial cell mediated cytotoxicity
Regulates: positively regulates microglial cell mediated cytotoxicity
